Btg2 (BTG anti-proliferation factor 2)
Mus musculus, TFLink, small- and large-scale evidence

Targets (2):
Creb1, Atoh1
